GO term: 2',3'-cyclic GMP-AMP binding
Species: Homo sapiens
Database: Gene Ontology annotations
Description: Binding to 2',3' cyclic GMP-AMP (cGAMP) nucleotide, a cyclic purine dinucleotide that consists of AMP and GMP units cyclized via 2',5' and 3',5' linkages.
Identifier: GO:0061507
Synonyms: 2',3' cGAMP binding; 2',3' cyclic GAMP binding; 2',3'-cGAMP binding; 2',3'-cyclic GAMP binding; 2',5-3',5'-cyclic GMP-AMP binding; c[G(2',5')pA(3',5')p] binding
Parent terms: is a adenyl ribonucleotide binding; is a guanyl ribonucleotide binding; is a anion binding; is a cyclic GMP-AMP binding
Aspect: molecular function
Evidence codes: IBA biological aspect of ancestor; IDA direct assay; IEA electronic annotation; ISS sequence or structural similarity; TAS traceable author statement

Genes annotated directly (2):
- SLC19A1 (solute carrier family 19 member 1): enables, IDA PMID:31126740; IDA PMID:31511694
- STING1 (stimulator of interferon response cGAMP interactor 1): enables, IDA PMID:23747010; IDA PMID:26669264; IDA PMID:30842659; IDA PMID:30842662; 6 more

Complexes and other annotated entities (1):
- STING complex: enables, IDA PMID:30405246
